Organism: Homo sapiens
Source: Enrichr library Human Phenotype Ontology
Set type: genes associated with a phenotype
Resource: http://www.human-phenotype-ontology.org/

Genes (9):
FHL1, HGD, HTRA1, PRKCSH, SEC63, SPAST, TBX6, VANGL1, VCP

Gene set: Back pain (HP:0003418)
